GCN4 (amino acid starvation-responsive transcription factor GCN4) (part 1 of 2)
Saccharomyces cerevisiae, TFLink, small- and large-scale evidence

Targets (4951):
AAC1, AAC3, AAD10, AAD14, AAD15, AAD16, AAD3, AAD4, AAD6, AAH1, AAP1, AAR2, AAT1, AAT2, ABD1, ABF1, ABF2, ABM1, ABP1, ABP140, ABZ1, ABZ2, ACA1, ACB1, ACC1,
ACE2, ACF2, ACF4, ACH1, ACK1, ACL4, ACM1, ACO1, ACO2, ACP1, ACS1, ACS2, ACT1, ADA2, ADD37, ADD66, ADE1, ADE12, ADE13, ADE16, ADE17, ADE2, ADE3, ADE4, ADE5,
ADE6, ADE8, ADH1, ADH2, ADH3, ADH4, ADH5, ADH6, ADH7, ADI1, ADK1, ADK2, ADO1, ADP1, ADR1, ADY2, ADY3, ADY4, AEP1, AEP2, AEP3, AFG1, AFG2, AFG3, AFI1,
AFR1, AFT1, AFT2, AGA1, AGA2, AGC1, AGE1, AGE2, AGP1, AGP2, AGP3, AGX1, AHA1, AHC1, AHC2, AHP1, AI5_ALPHA, AIF1, AIM10, AIM11, AIM14, AIM17, AIM18, AIM19, AIM2,
AIM20, AIM21, AIM22, AIM23, AIM24, AIM25, AIM26, AIM29, AIM3, AIM32, AIM33, AIM34, AIM36, AIM39, AIM4, AIM41, AIM44, AIM45, AIM46, AIM6, AIM7, AIM9, AIP1, AIR1, AIR2,
AKL1, AKR1, AKR2, ALA1, ALB1, ALD2, ALD3, ALD4, ALD5, ALD6, ALE1, ALF1, ALG1, ALG11, ALG12, ALG13, ALG14, ALG2, ALG3, ALG5, ALG6, ALG7, ALG8, ALG9, ALK1,
ALK2, ALO1, ALP1, ALR1, ALR2, ALT1, ALT2, ALY1, ALY2, AMA1, AMD1, AMD2, AME1, AMN1, AMS1, ANB1, ANP1, ANR2, ANS1, ANT1, AOS1, APA1, APA2, APC1, APC11,
APC2, APC4, APC5, APC9, APD1, APE1, APE2, APE3, APE4, API2, APJ1, APL1, APL2, APL3, APL4, APL5, APL6, APM1, APM2, APM3, APM4, APN1, APN2, APP1, APQ12,
APS1, APS2, APS3, APT1, APT2, AQR1, AQY1, AQY2, ARA1, ARA2, ARB1, ARC15, ARC18, ARC19, ARC35, ARC40, ARD1, ARE1, ARE2, ARF1, ARF2, ARF3, ARG1, ARG2, ARG3,
ARG4, ARG5, ARG7, ARG8, ARG80, ARG81, ARG82, ARH1, ARI1, ARK1, ARL1, ARL3, ARN1, ARN2, ARO1, ARO10, ARO2, ARO3, ARO4, ARO7, ARO8, ARO80, ARO9, ARP1, ARP10,
ARP2, ARP3, ARP4, ARP5, ARP6, ARP7, ARP8, ARR1, ARR2, ARR3, ART10, ART5, ARV1, ARX1, ASA1, ASC1, ASE1, ASF1, ASF2, ASG1, ASG7, ASH1, ASI1, ASI2, ASI3,
ASK1, ASK10, ASM4, ASN1, ASN2, ASP1, ASP3-1, ASR1, AST1, AST2, ATC1, ATE1, ATF1, ATF2, ATG1, ATG10, ATG11, ATG12, ATG13, ATG14, ATG15, ATG16, ATG17, ATG18, ATG19,
ATG2, ATG20, ATG21, ATG22, ATG23, ATG26, ATG27, ATG29, ATG3, ATG31, ATG32, ATG33, ATG34, ATG36, ATG38, ATG39, ATG4, ATG40, ATG41, ATG5, ATG7, ATG8, ATG9, ATH1, ATM1,
ATO2, ATO3, ATP1, ATP10, ATP11, ATP12, ATP14, ATP15, ATP16, ATP17, ATP18, ATP19, ATP2, ATP20, ATP22, ATP23, ATP25, ATP3, ATP4, ATP5, ATP7, ATP8, ATR1, ATS1, ATX1,
ATX2, AUA1, AUR1, AUS1, AVL9, AVO1, AVO2, AVT1, AVT2, AVT3, AVT4, AVT5, AVT6, AVT7, AXL1, AXL2, AYR1, AYT1, AZF1, AZR1, BAG7, BAP2, BAP3, BAR1, BAS1,
BAT1, BAT2, BBC1, BBP1, BCD1, BCH1, BCH2, BCK1, BCK2, BCP1, BCS1, BCY1, BDF1, BDF2, BDH1, BDH2, BDP1, BDS1, BEM1, BEM2, BEM3, BEM4, BER1, BET1, BET2,
BET3, BET4, BET5, BFA1, BFR1, BFR2, BGL2, BI3, BI4, BIG1, BIK1, BIM1, BIO2, BIO3, BIO4, BIO5, BIR1, BIT2, BIT61, BLI1, BLM10, BLS1, BMH1, BMH2, BMS1,
BMT2, BMT5, BMT6, BNA1, BNA2, BNA3, BNA4, BNA5, BNA6, BNA7, BNI1, BNI4, BNI5, BNR1, BNS1, BOI1, BOI2, BOL2, BOL3, BOP2, BOP3, BOR1, BOS1, BPH1, BPL1,
BPT1, BRE1, BRE2, BRE4, BRE5, BRF1, BRL1, BRN1, BRR1, BRR2, BRR6, BRX1, BSC1, BSC4, BSC5, BSC6, BSD2, BSP1, BST1, BTN2, BTS1, BTT1, BUB1, BUB2, BUB3,
BUD13, BUD14, BUD16, BUD17, BUD19, BUD2, BUD20, BUD21, BUD22, BUD23, BUD26, BUD27, BUD28, BUD3, BUD31, BUD32, BUD4, BUD5, BUD6, BUD7, BUD8, BUD9, BUG1, BUL1, BUL2,
BUR2, BUR6, BXI1, BYE1, BZZ1, CAB1, CAB2, CAB3, CAB4, CAB5, CAC2, CAD1, CAF120, CAF130, CAF16, CAF20, CAF4, CAF40, CAJ1, CAK1, CAM1, CAN1, CAP1, CAP2, CAR1,
CAR2, CAT2, CAT5, CAT8, CAX4, CBC2, CBF1, CBF2, CBF5, CBK1, CBP1, CBP2, CBP3, CBP4, CBP6, CBR1, CBS1, CBS2, CBT1, CCA1, CCC1, CCC2, CCE1, CCH1, CCL1,
CCM1, CCP1, CCR4, CCS1, CCT2, CCT3, CCT4, CCT5, CCT6, CCT7, CCT8, CCW12, CCW22, CCZ1, CDA1, CDA2, CDC1, CDC10, CDC11, CDC12, CDC123, CDC13, CDC14, CDC15, CDC16,
CDC19, CDC20, CDC21, CDC23, CDC24, CDC25, CDC26, CDC27, CDC28, CDC3, CDC31, CDC33, CDC34, CDC36, CDC37, CDC39, CDC4, CDC40, CDC42, CDC43, CDC45, CDC48, CDC5, CDC50, CDC53,
CDC55, CDC6, CDC60, CDC7, CDC73, CDC8, CDC9, CDD1, CDH1, CDS1, CEF1, CEG1, CEM1, CEP3, CET1, CEX1, CFD1, CFT1, CFT2, CGI121, CGR1, CHA1, CHA4, CHC1, CHD1,
CHK1, CHL1, CHL4, CHO1, CHO2, CHS1, CHS2, CHS3, CHS5, CHS6, CHS7, CHZ1, CIA1, CIC1, CIK1, CIN1, CIN2, CIN4, CIN5, CIN8, CIR1, CIR2, CIS3, CIT1, CIT2,
CIT3, CKA1, CKA2, CKB1, CKB2, CKI1, CKS1, CLA4, CLB1, CLB2, CLB3, CLB4, CLB5, CLB6, CLC1, CLD1, CLF1, CLG1, CLN1, CLN2, CLN3, CLP1, CLU1, CMC1, CMC4,
CMD1, CMK1, CMK2, CMP2, CMR1, CMS1, CNA1, CNB1, CNE1, CNL1, CNM67, CNN1, CNS1, COA1, COA3, COA4, COF1, COG1, COG2, COG3, COG4, COG5, COG6, COG7, COG8,
COP1, COQ1, COQ10, COQ11, COQ2, COQ3, COQ4, COQ5, COQ6, COQ8, COQ9, COR1, COS1, COS10, COS111, COS12, COS2, COS3, COS4, COS5, COS6, COS7, COS8, COS9, COT1,
COX10, COX11, COX12, COX13, COX14, COX15, COX16, COX17, COX18, COX20, COX23, COX26, COX4, COX5A, COX5B, COX6, COX7, COX8, COX9, COY1, CPA1, CPA2, CPD1, CPR1, CPR2,
CPR3, CPR4, CPR5, CPR6, CPR7, CPR8, CPS1, CPT1, CQD2, CRC1, CRD1, CRF1, CRG1, CRH1, CRM1, CRN1, CRP1, CRR1, CRS5, CRT10, CRZ1, CSE1, CSE2, CSE4, CSF1,
CSG2, CSH1, CSI1, CSI2, CSL4, CSM1, CSM2, CSM3, CSM4, CSN9, CSR1, CSR2, CST26, CST6, CST9, CTA1, CTF13, CTF18, CTF19, CTF3, CTF4, CTF8, CTH1, CTI6, CTK1,
CTK2, CTK3, CTL1, CTM1, CTP1, CTR1, CTR2, CTR3, CTR86, CTR9, CTS1, CTS2, CTT1, CUE2, CUE3, CUE4, CUE5, CUL3, CUP1-1, CUP1-2, CUP2, CUP9, CUR1, CUS1, CUS2,
CUZ1, CWC15, CWC2, CWC21, CWC22, CWC23, CWC24, CWC25, CWC27, CWH41, CWH43, CWP1, CWP2, CYB2, CYB5, CYC1, CYC2, CYC3, CYC7, CYC8, CYK3, CYM1, CYR1, CYS3, CYS4,
CYT1, CYT2, DAD1, DAD2, DAD4, DAK1, DAK2, DAL1, DAL2, DAL3, DAL4, DAL5, DAL7, DAL80, DAL81, DAL82, DAM1, DAN1, DAN4, DAP1, DAP2, DAS1, DAS2, DAT1, DBF2,
DBF20, DBF4, DBP1, DBP10, DBP2, DBP3, DBP5, DBP6, DBP7, DBP8, DBP9, DBR1, DCC1, DCD1, DCG1, DCI1, DCN1, DCP1, DCP2, DCR2, DCS1, DCS2, DCV1, DCW1, DDC1,
DDI1, DDI2, DDI3, DDP1, DDR2, DDR48, DED1, DED81, DEF1, DEG1, DEP1, DER1, DET1, DFG10, DFG16, DFG5, DFM1, DFR1, DGA1, DGK1, DGR1, DGR2, DHH1, DHR2, DIA1,
DIA2, DIA3, DIA4, DIB1, DIC1, DID2, DID4, DIE2, DIF1, DIG1, DIG2, DIM1, DIN7, DIP2, DIP5, DIS3, DIT1, DIT2, DJP1, DLD1, DLD2, DLD3, DLS1, DLT1, DMA1,
DMA2, DMC1, DML1, DNA2, DNF1, DNF2, DNF3, DNL4, DNM1, DOA1, DOA4, DOC1, DOG1, DOG2, DOM34, DON1, DOP1, DOS2, DOT1, DOT5, DOT6, DPB11, DPB2, DPB3, DPB4,
DPH1, DPH2, DPH5, DPH6, DPL1, DPM1, DPP1, DPS1, DRE2, DRN1, DRS1, DRS2, DSD1, DSE1, DSE2, DSE3, DSE4, DSF1, DSF2, DSK2, DSL1, DSN1, DSS1, DSS4, DST1,
DTD1, DTR1, DUG1, DUG2, DUG3, DUN1, DUO1, DUR1, DUR3, DUS1, DUS3, DUS4, DUT1, DXO1, DYN1, DYN2, DYN3, DYS1, EAF1, EAF3, EAF5, EAF6, EAF7, EAP1, EAR1,
EBP2, EBS1, ECI1, ECL1, ECM1, ECM10, ECM11, ECM12, ECM13, ECM14, ECM15, ECM16, ECM18, ECM19, ECM2, ECM21, ECM22, ECM23, ECM25, ECM27, ECM29, ECM3, ECM30, ECM31, ECM32,
ECM33, ECM34, ECM4, ECM5, ECM7, ECM8, ECM9, ECO1, ECT1, EDC1, EDC2, EDC3, EDE1, EDS1, EEB1, EFB1, EFM1, EFM2, EFM3, EFM4, EFM5, EFM6, EFR3, EFT1, EGD1,
EGD2, EGT2, EHD3, EHT1, EIS1, EKI1, ELA1, ELC1, ELF1, ELG1, ELM1, ELO1, ELO2, ELO3, ELP2, ELP3, ELP4, ELP6, EMC1, EMC2, EMC3, EMC4, EMC5, EMC6, EMG1,
EMI1, EMI2, EMP24, EMP46, EMP47, EMP65, EMP70, EMW1, ENA1, ENA2, ENA5, ENB1, END3, ENO1, ENO2, ENP1, ENP2, ENT1, ENT2, ENT3, ENT4, ENT5, ENV11, ENV7, ENV9,
EOS1, EPL1, EPS1, EPT1, ERB1, ERC1, ERD1, ERD2, ERF2, ERG1, ERG10, ERG11, ERG12, ERG13, ERG2, ERG20, ERG24, ERG25, ERG26, ERG27, ERG28, ERG3, ERG4, ERG5, ERG6,
ERG7, ERG8, ERG9, ERI1, ERJ5, ERO1, ERP2, ERP3, ERP4, ERP5, ERP6, ERR1, ERR2, ERR3, ERS1, ERT1, ERV1, ERV14, ERV15, ERV2, ERV25, ERV29, ERV41, ERV46, ESA1,
ESBP6, ESC1, ESC2, ESC8, ESF1, ESF2, ESL1, ESL2, ESP1, ESS1, EST1, EST2, EST3, ETP1, ETR1, ETT1, EUC1, EUG1, EXG1, EXG2, EXO1, EXO5, EXO70, EXO84, FAA1,
FAA2, FAA3, FAA4, FAB1, FAD1, FAF1, FAL1, FAP1, FAP7, FAR1, FAR10, FAR11, FAR3, FAR7, FAR8, FAS1, FAS2, FAT1, FAU1, FBA1, FBP1, FBP26, FCF1, FCF2, FCP1,
FCY1, FCY2, FCY21, FCY22, FDC1, FDH1, FDH2, FEN2, FES1, FET3, FET4, FET5, FEX1, FEX2, FHL1, FHN1, FIG1, FIG2, FIG4, FIN1, FIP1, FIR1, FIS1, FIT1, FIT2,
FIT3, FKH1, FKH2, FKS1, FKS3, FLC1, FLC2, FLC3, FLO1, FLO10, FLO11, FLO8, FLO9, FLR1, FLX1, FMC1, FMN1, FMO1, FMP10, FMP16, FMP23, FMP25, FMP27, FMP30, FMP32,
FMP33, FMP40, FMP41, FMP42, FMP45, FMP46, FMP48, FMP49, FMP52, FMS1, FMT1, FOB1, FOL1, FOL2, FOL3, FOX2, FPK1, FPR1, FPR2, FPR3, FPR4, FPS1, FRA1, FRD1, FRE1,
FRE2, FRE3, FRE4, FRE5, FRE6, FRE7, FRE8, FRK1, FRM2, FRQ1, FRS1, FRS2, FRT1, FRT2, FSF1, FSH1, FSH2, FSH3, FTH1, FTR1, FUB1, FUI1, FUM1, FUN12, FUN14,
FUN19, FUN26, FUN30, FUR1, FUR4, FUS1, FUS2, FUS3, FYV1, FYV10, FYV12, FYV4, FYV5, FYV6, FYV7, FYV8, FZF1, FZO1, GAA1, GAB1, GAC1, GAD1, GAL1, GAL10, GAL11,
GAL2, GAL3, GAL7, GAL80, GAL83, GAP1, GAR1, GAS1, GAS2, GAS3, GAS4, GAS5, GAT1, GAT2, GAT3, GAT4, GBP2, GCD1, GCD10, GCD11, GCD14, GCD2, GCD6, GCG1, GCN1,
GCN2, GCN20, GCN3, GCN4, GCN5, GCR1, GCR2, GCS1, GCV1, GCV2, GCV3, GCY1, GDA1, GDB1, GDE1, GDH1, GDH2, GDH3, GDI1, GDS1, GDT1, GEA1, GEA2, GEF1, GEM1,
GEP3, GEP4, GEP5, GEP7, GET1, GET2, GET3, GET4, GEX1, GEX2, GFA1, GFD1, GFD2, GGA1, GGA2, GGC1, GIC1, GIC2, GID7, GID8, GIM3, GIM4, GIM5, GIN4, GIP1,
GIP2, GIP3, GIP4, GIR2, GIS1, GIS2, GIS3, GIS4, GIT1, GLC3, GLC7, GLC8, GLE1, GLE2, GLG1, GLG2, GLK1, GLN1, GLN3, GLN4, GLO1, GLO2, GLO3, GLO4, GLR1,
GLT1, GLY1, GMC1, GMC2, GMH1, GNA1, GND1, GND2, GNP1, GNT1, GON7, GOR1, GOS1, GOT1, GPA1, GPA2, GPB1, GPB2, GPD1, GPD2, GPG1, GPH1, GPI1, GPI10, GPI11,
GPI12, GPI13, GPI14, GPI15, GPI16, GPI17, GPI18, GPI19, GPI2, GPI8, GPM1, GPM2, GPM3, GPN2, GPN3, GPP1, GPP2, GPR1, GPT2, GPX1, GPX2, GRC3, GRE1, GRE2, GRE3,
GRH1, GRR1, GRS1, GRS2, GRX1, GRX2, GRX3, GRX4, GRX5, GRX6, GRX7, GRX8, GSC2, GSF2, GSH2, GSM1, GSP1, GSP2, GSY1, GSY2, GTB1, GTF1, GTO1, GTO3, GTR1,
GTR2, GTS1, GTT1, GTT2, GTT3, GUA1, GUD1, GUF1, GUK1, GUP1, GUP2, GUT1, GUT2, GVP36, GWT1, GYL1, GYP1, GYP5, GYP6, GYP7, GYP8, GZF3, HAA1, HAC1, HAL1,
HAL5, HAL9, HAM1, HAP1, HAP2, HAP3, HAP4, HAP5, HAS1, HAT1, HAT2, HBS1, HBT1, HCA4, HCH1, HCM1, HCR1, HCS1, HDA1, HDA2, HDA3, HEF3, HEH2, HEK2, HEL1,
HEL2, HEM1, HEM12, HEM13, HEM14, HEM15, HEM2, HEM25, HEM3, HEM4, HER1, HER2, HES1, HFA1, HFD1, HFI1, HFM1, HGH1, HHF1, HHO1, HHT1, HIF1, HIM1, HIP1, HIR1,
HIR2, HIS1, HIS2, HIS3, HIS4, HIS5, HIS6, HIS7, HIT1, HKR1, HLJ1, HLR1, HMF1, HMG1, HMG2, HMI1, HMLALPHA1, HMO1, HMRA1, HMRA2, HMS1, HMS2, HMT1, HMX1, HNM1,
HNT1, HNT2, HNT3, HO, HOC1, HOF1, HOG1, HOL1, HOM2, HOM3, HOM6, HOP1, HOP2, HOR7, HOS1, HOS2, HOS3, HOS4, HOT1, HOT13, HPA2, HPA3, HPC2, HPF1, HPM1,
HPR1, HPT1, HRB1, HRD1, HRD3, HRI1, HRK1, HRP1, HRQ1, HRR25, HRT1, HRT3, HSC82, HSF1, HSH155, HSH49, HSL1, HSL7, HSM3, HSP10, HSP104, HSP12, HSP150, HSP26, HSP30,
HSP31, HSP32, HSP33, HSP42, HSP60, HSP78, HSP82, HST1, HST2, HST3, HST4, HSV2, HTA1, HTA2, HTB1, HTB2, HTD2, HTS1, HTZ1, HUA1, HUA2, HUB1, HUG1, HUL4, HUL5,
HUR1, HUT1, HVG1, HXK1, HXK2, HXT1, HXT10, HXT11, HXT13, HXT14, HXT15, HXT17, HXT2, HXT3, HXT4, HXT5, HXT6, HXT7, HXT8, HXT9, HYM1, HYP2, HYR1, IAH1, IBA57,
IBD2, ICE2, ICL1, ICL2, ICP55, ICS2, ICS3, ICT1, ICY1, IDH1, IDH2, IDI1, IDP1, IDP2, IDP3, IDS2, IES1, IES2, IES3, IES4, IES5, IES6, IFA38, IFH1, IFM1,
IGD1, IGO1, IGO2, IKI1, IKI3, IKS1, ILM1, ILS1, ILV1, ILV2, ILV3, ILV5, ILV6, IMA1, IMA2, IMA3, IMA5, IMD1, IMD2, IMD3, IMD4, IME1, IME2, IME4, IMG1,
IMG2, IMH1, IML1, IML2, IML3, IMO32, IMP1, IMP2, IMP2', IMP3, IMP4, INA17, INA22, INH1, INM1, INM2, INN1, INO1, INO2, INO4, INO80, INP1, INP2, INP51, INP52,
INP53, INP54, IOC2, IOC3, IOC4, IPI1, IPI3, IPK1, IPL1, IPP1, IPT1, IQG1, IRA1, IRA2, IRC10, IRC13, IRC15, IRC18, IRC19, IRC20, IRC21, IRC22, IRC23, IRC24, IRC25,
IRC3, IRC4, IRC5, IRC6, IRC7, IRC8, IRE1, IRR1, IRS4, ISA1, ISA2, ISC1, ISC10, ISF1, ISM1, ISN1, ISR1, IST1, IST2, IST3, ISU1, ISU2, ISW1, ISW2, ISY1,
ITC1, ITR1, ITR2, ITT1, IVY1, IWR1, IXR1, IZH1, IZH2, IZH3, IZH4, JAC1, JEM1, JEN1, JHD1, JHD2, JID1, JIP4, JIP5, JJJ1, JJJ2, JJJ3, JLP1, JLP2, JNM1,
JSN1, KAE1, KAP104, KAP114, KAP120, KAP122, KAP123, KAP95, KAR1, KAR2, KAR3, KAR4, KAR5, KAR9, KCC4, KCS1, KDX1, KEG1, KEI1, KEL1, KEL2, KEL3, KES1, KEX1, KEX2,
KGD1, KGD2, KGD4, KHA1, KIC1, KIN1, KIN2, KIN28, KIN3, KIN4, KIN82, KIP1, KIP2, KIP3, KKQ8, KNH1, KNS1, KOG1, KRE1, KRE2, KRE28, KRE29, KRE33, KRE5, KRE6,
KRE9, KRI1, KRR1, KRS1, KSP1, KSS1, KTI12, KTR1, KTR2, KTR3, KTR4, KTR5, KTR6, KTR7, KXD1, LAA1, LAC1, LAG1, LAG2, LAM1, LAM4, LAM5, LAM6, LAP2, LAP3,
LAS1, LAS17, LAS21, LAT1, LCB1, LCB2, LCB3, LCB4, LCB5, LCD1, LCL1, LCL2, LCL3, LCP5, LDB16, LDB17, LDB18, LDB19, LDB7, LDH1, LDS1, LDS2, LEA1, LEE1, LEM3,
LEO1, LEU1, LEU2, LEU3, LEU4, LEU5, LEU9, LGE1, LHP1, LHS1, LIA1, LIF1, LIN1, LIP1, LIP2, LIP5, LNP1, LOA1, LOC1, LOH1, LOS1, LOT5, LOT6, LPD1, LPP1,
LPX1, LRE1, LRG1, LRO1, LRP1, LRS4, LSB1, LSB3, LSB5, LSB6, LSC1, LSC2, LSG1, LSM1, LSM12, LSM2, LSM4, LSM5, LSM6, LSM7, LSM8, LSO1, LSP1, LST4, LST7,
LST8, LTE1, LTP1, LTV1, LUC7, LYP1, LYS1, LYS12, LYS14, LYS2, LYS20, LYS21, LYS4, LYS5, LYS9, MAC1, MAD1, MAD2, MAD3, MAE1, MAF1, MAG1, MAG2, MAK10, MAK11,
MAK16, MAK21, MAK3, MAK31, MAK32, MAK5, MAL11, MAL13, MAL31, MAL32, MAL33, MAM1, MAM3, MAM33, MAP1, MAP2, MAS1, MAS2, MATALPHA1, MBA1, MBF1, MBP1, MBR1, MCA1, MCD1,
MCD4, MCH1, MCH2, MCH4, MCH5, MCK1, MCM1, MCM10, MCM16, MCM2, MCM21, MCM22, MCM3, MCM4, MCM5, MCM6, MCM7, MCP1, MCR1, MCT1, MCX1, MDE1, MDG1, MDH1, MDH2,
MDH3, MDJ1, MDJ2, MDL1, MDL2, MDM1, MDM10, MDM12, MDM20, MDM30, MDM31, MDM32, MDM34, MDM35, MDM36, MDM38, MDR1, MDS3, MDV1, MDY2, MEC1, MEC3, MED1, MED11, MED2,
MED4, MED6, MED7, MED8, MEF1, MEF2, MEH1, MEI4, MEI5, MEK1, MEP1, MEP2, MEP3, MER1, MES1, MET1, MET10, MET12, MET13, MET14, MET16, MET17, MET18, MET2, MET22,
MET28, MET3, MET30, MET31, MET32, MET4, MET5, MET6, MET7, MET8, MEU1, MEX67, MF(ALPHA)1, MF(ALPHA)2, MFA1, MFA2, MFB1, MFG1, MFM1, MFT1, MGA1, MGA2, MGE1, MGM1, MGM101,
MGR1, MGR2, MGR3, MGS1, MGT1, MHO1, MHP1, MHR1, MHT1, MIA40, MIC10, MIC12, MIC19, MIC26, MIC27, MIC60, MID1, MID2, MIF2, MIG1, MIG2, MIG3, MIH1, MIM1, MIP1,
MIP6, MIR1, MIS1, MIT1, MIX17, MIX23, MKC7, MKK1, MKK2, MKS1, MKT1, MLC1, MLC2, MLF3, MLH1, MLH2, MLH3, MLP1, MLP2, MLS1, MMF1, MMM1, MMP1, MMR1, MMS1,
MMS2, MMS21, MMS22, MMS4, MMT1, MMT2, MND1, MND2, MNE1, MNL1, MNL2, MNN1, MNN10, MNN11, MNN2, MNN4, MNN5, MNN9, MNP1, MNR2, MNS1, MNT2, MNT3, MNT4, MOB1,
MOD5, MOG1, MOH1, MON1, MON2, MOT1, MOT2, MOT3, MPA43, MPC1, MPC2, MPC3, MPC54, MPD1, MPD2, MPE1, MPH1, MPH2, MPM1, MPP10, MPP6, MPS1, MPS2, MPS3, MPT5,
MRC1, MRD1, MRE11, MRF1, MRH1, MRH4, MRI1, MRK1, MRL1, MRM1, MRM2, MRN1, MRP1, MRP13, MRP17, MRP2, MRP20, MRP21, MRP4, MRP49, MRP51, MRP7, MRP8, MRPL1, MRPL10,
MRPL11, MRPL13, MRPL16, MRPL17, MRPL19, MRPL20, MRPL22, MRPL23, MRPL24, MRPL25, MRPL27, MRPL28, MRPL3, MRPL31, MRPL32, MRPL33, MRPL35, MRPL36, MRPL37, MRPL38, MRPL39, MRPL4, MRPL40, MRPL44, MRPL49,
MRPL50, MRPL51, MRPL6, MRPL7, MRPL8, MRPL9, MRPS12, MRPS16, MRPS17, MRPS18, MRPS28, MRPS35, MRPS5, MRPS8, MRPS9, MRS1, MRS2, MRS3, MRS4, MRS6, MRT4, MRX1, MRX10, MRX11, MRX12,
MRX3, MRX4, MRX6, MRX7, MRX8, MRX9, MSA1, MSA2, MSB1, MSB2, MSB3, MSB4, MSC1, MSC2, MSC3, MSC6, MSC7, MSD1, MSE1, MSF1, MSG5, MSH1, MSH2, MSH3, MSH4,
MSH5, MSH6, MSI1, MSK1, MSL1, MSL5, MSM1, MSN1, MSN2, MSN4, MSN5, MSO1, MSP1, MSR1, MSS1, MSS11, MSS116, MSS18, MSS2, MSS4, MSS51, MST1, MST27, MST28, MSW1,
MSY1, MTC1, MTC2, MTC3, MTC4, MTC5, MTC6, MTC7, MTD1, MTF1, MTF2, MTG1, MTG2, MTH1, MTL1, MTM1, MTO1, MTQ1, MTQ2, MTR10, MTR2, MTR3, MTR4, MTW1, MUB1,
MUD1, MUD2, MUK1, MUM2, MUM3, MUP1, MUP3, MUS81, MVB12, MVD1, MVP1, MXR1, MXR2, MYO1, MYO2, MYO3, MYO4, MYO5, MZM1, NAB2, NAB3, NAB6, NAF1, NAM2, NAM7,
NAM8, NAM9, NAP1, NAR1, NAS2, NAS6, NAT1, NAT2, NAT3, NAT4, NAT5, NBA1, NBL1, NBP1, NBP2, NBP35, NCA2, NCA3, NCB2, NCE101, NCE102, NCE103, NCL1, NCP1, NCR1,
NCS2, NCS6, NDC1, NDC80, NDD1, NDE1, NDE2, NDI1, NDJ1, NDL1, NDT80, NEJ1, NEM1, NEO1, NET1, NEW1, NFI1, NFS1, NFT1, NFU1, NGG1, NGL2, NGL3, NGR1, NHP10,
NHP2, NHP6A, NHP6B, NHX1, NIC96, NIF3, NIP1, NIP100, NIP7, NIS1, NIT1, NIT2, NIT3, NKP1, NKP2, NMA1, NMA111, NMA2, NMD2, NMD3, NMD4, NMD5, NMT1, NNF1, NNF2
